Alogliptin benzoate
Homo sapiens, DSigDB

Evidence: approved drug, PubChem bioassay activity

Targets (1):
- DPP4 (dipeptidyl peptidase 4)
